# Macrophage, Retinal pigment epithelium

Organism: Mus musculus
Source: CellMarker 2.0
Tissue: Retinal pigment epithelium
Condition: normal

Marker genes (1):
- Adgre1 (adhesion G protein-coupled receptor E1): experiment (PMID 30905848)

Cell Ontology: CL:0000235
Papers: LXRs regulate features of age-related macular degeneration and may be a potential therapeutic target. EBioMedicine 2019 (PMID 30905848)
